# rcsc related iModulon

Organism: Salmonella enterica Typhimurium LT2
Source: iModulonDB, dataset core
Method: independent component analysis of an RNA expression compendium
Expression variance explained: 0.38%

Member genes:
- STM0080: putative outer membrane lipoprotein [Cell wall/membrane/envelope biogenesis]
- yaiY (STM0378): putative inner membrane protein [Function unknown]
- ycfJ (STM1212): putative outer membrane lipoprotein [Function unknown]
- STM1249: putative periplasmic protein [Function unknown]
- ydiL (STM1362): putative cytoplasmic protein [Function unknown]
- ydhA (STM1447): putative outer membrane lipoprotein [Function unknown]
- STM1494: ABC-type transport system protein [Inorganic ion transport and metabolism]
- yddX (STM1564): putative cytoplasmic protein [Function unknown]
- hslJ (STM1648): heat shock protein hslJ [Post-translational modification, protein turnover,and chaperones]
- STM1841: putative outer membrane or exported [Function unknown]
- rcsA (STM1982): positive transcriptional regulator of capsular/exo- polysaccharide synthesis (LuxR/UhpA family) [Transcription]
- yegS (STM2140): putative diacylglycerol kinase catalytic domain containing protein [Nucleotide transport and metabolism]
- eco (STM2262): ecotin [Cell wall/membrane/envelope biogenesis]
- ypeC (STM2407): putative periplasmic protein [Function unknown]
- ypfG (STM2476): putative periplasmic protein [Function unknown]
- ygaC (STM2801): putative cytoplasmic protein [Function unknown]
- ygdR (STM3007): putative POT family peptide transport protein [Cell wall/membrane/envelope biogenesis]
- yggE (STM3065): putative periplasmic immunogenic protein [Function unknown]
- yhdV (STM3392): putative outer membrane lipoprotein [Cell wall/membrane/envelope biogenesis]
- yiaD (STM3645): putative outer membrane lipoprotein [Cell wall/membrane/envelope biogenesis]
- STM3657: putative outer membrane lipoprotein [Cell wall/membrane/envelope biogenesis]

Category: Uncharacterized
